Organism: Homo sapiens
Source: Probes & Drugs

Targets (12):
- MAP3K14 (mitogen-activated protein kinase kinase kinase 14): inhibitor; biochemical pActivity 6.0; cellular pActivity 6.77
- PAK4 (p21 (RAC1) activated kinase 4): inhibitor; biochemical pActivity 6.96
- PAK5 (p21 (RAC1) activated kinase 5): inhibitor; biochemical pActivity 7.02
- PAK6 (p21 (RAC1) activated kinase 6): inhibitor; biochemical pActivity 7.22
- PIKFYVE (phosphoinositide kinase, FYVE-type zinc finger containing): inhibitor; biochemical pActivity 8.66; cellular pActivity 8.25
- PRKX (protein kinase cAMP-dependent X-linked catalytic subunit): biochemical pActivity 6.24
- TAOK1 (TAO kinase 1): inhibitor; biochemical pActivity 7.7
- TAOK2 (TAO kinase 2): inhibitor; biochemical pActivity 7.04
- TAOK3 (TAO kinase 3): inhibitor; biochemical pActivity 7.35
- TSSK1B (testis specific serine kinase 1B): biochemical pActivity 6.68
- TSSK3 (testis specific serine kinase 3): biochemical pActivity 7.04
- TTBK1 (tau tubulin kinase 1): inhibitor; biochemical pActivity 6.7; cellular pActivity 5.73

Compound: AMG28
